Gene list: intermediate-density lipoprotein particle
Species: Homo sapiens
Database: Harmonizome dataset GO Cellular Component Annotations 2015
Description: A triglyceride-rich lipoprotein particle that typically contains APOB100, APOE and APOCs and has a density of 1.006-1.019 g/ml and a diameter of between 25-30 nm. IDL particles are found in blood and are formed by the delipidation of very-low-density lipoprotein particles (VLDL). IDL particles are removed from blood by the liver, following binding to the APOE receptor, or are converted to low-density lipoprotein (LDL). (Gene Ontology, GO_0034363)
Link: http://amigo.geneontology.org/amigo/term/GO:0034363
Set type: cellular component

Genes (4):
APOB, APOC2, APOC3, APOE
